ZNF530 (Homo sapiens): relations recorded in curated interaction databases

ZNF530 interacts with DDX39A (BioGRID) [PMID 32393512]; HSCB (IntAct/BioGRID) [PMID 28380382].